PMC7073516 F2
Homo sapiens, Enrichr library PFOCR Pathways 2023

Study: PMC7073516
Set type: genes read from a pathway figure of a published paper
Resource: https://pfocr.wikipathways.org/

Genes (9):
- RFC4 (replication factor C subunit 4)
- RFC1 (replication factor C subunit 1)
- POLD3 (DNA polymerase delta 3, accessory subunit)
- RFC5 (replication factor C subunit 5)
- PCNA (proliferating cell nuclear antigen)
- RFC3 (replication factor C subunit 3)
- RFC2 (replication factor C subunit 2)
- MND1 (meiotic nuclear divisions 1)
- RAD51 (RAD51 recombinase)
